Organism: Homo sapiens
Source: ChEA3 tissue library, innate immunity
Content: genes co-expressed with the factor in samples of this tissue

Co-expressed genes (300):
ZNF347, FAM227A, CCDC180, ZNF793, SANBR, C17orf75, SVOP, CCDC90B, TLCD2, ZFP30, DISP2, ZNF568, SCAI, TRMT9B, ZBTB8A, C3orf70, MIGA1, TMEM67, PTGR2, PLEKHH2, CPT1C, DPPA4, ZNF677, IFT22, ZNF471,
ZNF529, ZFP14, YIPF4, ZNF8, FTO, SPIRE2, RNFT2, PCDHA4, MORN3, DNAL1, HECW1, TNRC6B, RILPL1, RYR3, TMEM68, GHR, SLC29A4, CEP112, RUFY2, RPGRIP1L, ATP10B, ZNF605, TLCD5, RIC3, GPR137C,
CSPG4P12, ZNF785, GPALPP1, GOLM2, SYT5, DYNC2LI1, RBMS3, PAAF1, PLCE1, SENP7, ZNF264, PLEKHA6, GJC1, ESRRG, AS3MT, LRRC49, ZNF37BP, ZNF540, USP33, DNAJC18, ARHGEF12, CDH8, TCEANC2, INTU, SAMD5,
FAM161A, XKR4, AC025335.1, ZNF483, RP11-722G7.1, ZNF667, ZNF891, HUNK, TBC1D24, TTPAL, LINC02210, MBD5, SLC7A14, GTF2IRD2, ZNF419, EFHC1, METTL2B, ZNF714, LLNLF-187D8.1, BMPR1A, DDX25, RAPGEF4, WDR31, PROX1, MATN2,
DNASE1, GTF2IRD2B, MCF2L2, NCAM1, GPR173, ZNF329, RIMS2, CSMD3, CNTNAP3B, TSHZ2, CNKSR2, GABRG3, ODF2L, ZNF250, LSAMP, ZSCAN30, ZNF397, ZNF766, PPIL6, C12orf76, ZBTB8B, GABBR2, INPP5F, ZNF470, CEP126,
RPAIN, KCNJ6, MANSC1, NXPE3, KLHL7, CRB1, ACTR3B, SLC4A8, CACNA1A, ALDH6A1, ZNF154, SYT14, ZDHHC15, ZNF829, RP11-111M22.2, EFNA5, SLC25A16, GRM2, AP3B2, ZNF542P, AGO3, CCDC40, PRKN, DNAH7, ZNF426,
ZNF738, C1QTNF6, DMD, GNAL, SLC35A3, CELF4, ELP2, TTC19, ACVR2B, GABPB2, MACROD2, CBFA2T2, PLA2G12A, FBXL2, ICA1L, IFT81, ORC4, MSI1, NME7, DOCK7, VSNL1, KPNA5, ZC3H6, LRRTM4, GPLD1,
CDH7, SHROOM4, TMEM231, ZNF253, FAM76A, AMN1, SSBP2, CROCCP3, DAAM1, HACE1, ZNF527, TBC1D32, ZNF383, IFT38, TCTN2, BCLAF3, GARNL3, NPHP1, CSTPP1, BLOC1S6, BRWD1, ZNF385D, SEZ6, PRDM16, FGF12,
EML6, TACC2, KLHL35, FGF13, CHST6, CHRNA7, KCTD1, DBT, STK33, DNAAF10, DNMT3A, SCN1A, SLC35E3, CFAP54, FAM184B, RBFOX3, RAD52, ZNF395, ANGEL2, SYTL2, ERCC4, RNF157, C2orf81, BMPR1B, UBXN2A,
METTL2A, PAFAH1B2, ZNF544, ZNF850, NCALD, NEGR1, CLCC1, KIF3B, NANOG, SLC37A3, ZNF665, LRIG2, TMEM106B, PEX11A, ZNF440, GPRASP3, RO60, USP54, SCRN3, MAST4, CFAP300, SRGAP2B, FANK1, KNOP1, VAMP2,
SLC71A3P, RFTN2, PKD1L2, FUT9, PSIP1, FBXO36, DGKB, SPINK9, PCNX4, PTCHD1, MORN1, RHOJ, ZBTB37, SRRM4, ALDH7A1, SLITRK5, CNKSR3, CEP97, GNB5, UBE2Q2P1, LUZP2, PIAS2, CAV2, MED28, PLEKHA5,
FOXK1, SFT2D3, FER, NRN1, NOS1, TYRO3, ZNF772, FAM221A, PLEKHG4B, GABRB3, RP11-307A17.2, PRDM5, CCDC191, B3GALT1, MYH7B, CDKL5, SOX6, MAGI2, DFFA, RPS6KL1, ZNF445, CDH12, ADGRD2, STARD9, ZNF788P

Transcription factor: ZNF320 (zinc finger protein 320)
